GO term: neurotransmitter transport
Species: Gallus gallus
Database: Gene Ontology annotations
Description: The directed movement of a neurotransmitter into, out of or within a cell, or between cells, by means of some agent such as a transporter or pore. Neurotransmitters are any chemical substance that is capable of transmitting (or inhibiting the transmission of) a nerve impulse from a neuron to another cell.
Identifier: GO:0006836
Parent terms: is a transport
Child terms with annotated genes: neurotransmitter uptake (17); neurotransmitter secretion (40); neurotransmitter loading into synaptic vesicle (5)
Aspect: biological process
Evidence codes: IEA electronic annotation

Genes annotated directly: involved in, IEA (17):
- CPLX2 (complexin 2)
- SLC6A4 (solute carrier family 6 member 4)
- SLC6A1 (solute carrier family 6 member 1)
- SLC29A1 (solute carrier family 29 member 1)
- SLC29A4 (solute carrier family 29 member 4)
- SLC6A6 (solute carrier family 6 member 6)
- CPLX3 (complexin 3)
- SLC22A3 (solute carrier family 22 member 3)
- A0A8V0Z2H4
- CPLX1 (complexin 1)
- SLC18A3 (solute carrier family 18 member A3)
- SLC22A4 (solute carrier family 22 member 4)
- SLC18A2 (solute carrier family 18 member A2)
- LOC769223 (complexin-3-like)
- CPLX4 (complexin 4)
- SLC29A3 (solute carrier family 29 member 3)
- SLC6A13 (solute carrier family 6 member 13)

Further genes annotated to more specific terms (47):
- A0A8V0X654
- A0A8V0Y343
- A0A8V1AB59
- ATP1A2 (ATPase Na+/K+ transporting subunit alpha 2)
- BEST1 (bestrophin 1)
- CADPS (calcium dependent secretion activator)
- CADPS2 (calcium dependent secretion activator 2)
- DOC2B (double C2 domain beta)
- LIN7C (lin-7 homolog C, crumbs cell polarity complex component)
- LOC112533511 (sodium-dependent serotonin transporter-like)
- LOC415414 (unc-13-like)
- OTOF (otoferlin)
- PARK7 (Parkinsonism associated deglycase)
- PDZD11 (PDZ domain containing 11)
- RAB3A (RAB3A, member RAS oncogene family)
- RIMS1 (regulating synaptic membrane exocytosis 1)
- RIMS2 (regulating synaptic membrane exocytosis 2)
- RIMS3 (regulating synaptic membrane exocytosis 3)
- RIMS4 (regulating synaptic membrane exocytosis 4)
- RPH3A (rabphilin 3A)
- RPH3AL (rabphilin 3A-like (without C2 domains))
- SLC17A5 (solute carrier family 17 member 5)
- SLC17A8 (solute carrier family 17 member 8)
- SLC18B1 (solute carrier family 18 member B1)
- SLC1A2 (solute carrier family 1 member 2)
- SLC1A7 (solute carrier family 1 member 7)
- SLC32A1 (solute carrier family 32 member 1)
- SLC6A11 (solute carrier family 6 member 11)
- SLC6A2 (solute carrier family 6 member 2)
- SLC6A9 (solute carrier family 6 member 9)
- SNAP25 (synaptosome associated protein 25)
- SNAP29 (synaptosome associated protein 29)
- STX11 (syntaxin 11)
- STX19 (syntaxin 19)
- STX1A (syntaxin 1A)
- STXBP1 (syntaxin binding protein 1)
- SV2A (synaptic vesicle glycoprotein 2A)
- SYN2 (synapsin II)
- SYN3 (synapsin III)
- SYT1 (synaptotagmin 1)
- SYT11 (synaptotagmin 11)
- SYT13 (synaptotagmin 13)
- SYT4 (synaptotagmin 4)
- SYT7 (synaptotagmin VII)
- SYT8 (synaptotagmin 8)
- SYT9 (synaptotagmin IX)
- UNC13A (unc-13 homolog A)
